Cell type: Renal corpusle cell, Kidney
Species: Mus musculus
Database: CellMarker 2.0
Papers: Single-Cell Profiling Reveals Sex, Lineage, and Regional Diversity in the Mouse Kidney. Developmental cell 2019 (PMID 31689386)
Tissue: Kidney
Condition: normal

Marker genes (1):
- Cldn1 (claudin 1): experiment (PMID 31689386)
